Organism: Sus scrofa
Source: Gene Ontology annotations
Aspect: molecular function
Evidence codes: IBA biological aspect of ancestor; IEA electronic annotation

Genes annotated directly (4):
- METTL22: enables, IEA; IBA
- METTL21C: enables, IBA
- HEMK2: enables, IBA; IEA
- METTL21EP: enables, IBA

Genes annotated directly: enables, IEA (8):
HEMK1 METTL21A NTMT1 NTMT2 TRMT112 TSLIG3A TSLIG3B VCPKMT

Further genes annotated to more specific terms (85):
EHMT1 EHMT2 METTL23 PCMTD2 PRDM8 PCMTD1 DPH5 KDM6B JARID2 PRMT8 LOC100520426 PRDM2 PRDM7 SETD4 PCMT1 NSD1 LOC106509183 SETBP1 KMT5A DOT1L KMT5C LOC110255302 LOC110255326 PRMT2 ATPSCKMT
PRDM6 SETD7 KMT2C CARNMT1 LOC100739557 SMYD1 PRDM16 SETD3 SETD6 CARM1 SETD5 SETD2 ICMT SETD1B EZH2 PRMT5 PRMT3 SETD1A METTL9 EEF1AKMT4 SUV39H1 LOC100514009 METTL18 SMYD2 SMYD5
KMT2A KMT5B DNMT3A SUV39H2 MGMT EZH1 SETDB2 NSD3 FBL PRMT6 EEF1AKMT3 EEF2KMT NSD2 EEF1AKMT2 FBLL1 PRMT1 PRMT9 PRMT7 DCPH1 METTL13 EEF1AKMT1 SMYD3 FBXO11 ANTKMT SETDB1
LOC100626661 CAMKMT LOC100625764 TP53BP1 KMT2B NDUFAF7 ASH1L ZNF605 CSKMT ETFBKMT

GO term: protein methyltransferase activity
Catalysis of the transfer of a methyl group (CH3-) to a protein.
Identifier: GO:0008276
Synonyms: protein methylase activity
Parent terms: is a methyltransferase activity; is a catalytic activity, acting on a protein
Child terms with annotated genes: methylated-DNA-[protein]-cysteine S-methyltransferase activity (1); diphthine synthase activity (1); protein-arginine N-methyltransferase activity (13); protein-lysine N-methyltransferase activity (57); protein-L-histidine N-tele-methyltransferase activity (2); protein-glutamine N-methyltransferase activity (4); histone methyltransferase activity (55); protein carboxyl O-methyltransferase activity (11); N-terminal protein N-methyltransferase activity (2); protein-cysteine methyltransferase activity (2); protein-L-histidine N-pros-methyltransferase activity (2); diphthine methyl ester synthase activity (1)
